Disease: chondroma
Species: Drosophila melanogaster
Database: Alliance of Genome Resources disease annotations
Description: A cell type benign neoplasm that is a cartilaginous tumor encapsulated with a lobular growing pattern.
Identifier: DOID:2602
Synonyms: central chondroma; chondromas; enchondroma; enchondromas
Parent terms: is a cell type benign neoplasm; is a Connective Tissue Neoplasms
Child terms with annotated genes: Chondromatosis (4); Osteochondroma (4)
Evidence codes: IEA electronic annotation

Associated genes (1):
- csw (corkscrew): implicated via orthology, IEA based on PTPN11 (Hsa)

Further genes annotated to more specific terms (3):
botv, sotv, ttv
